Organism: Homo sapiens
Source: Orphanet rare diseases and associated genes

Associated genes (2):
- EXT1 (exostosin glycosyltransferase 1): disease-causing germline mutation(s), PMID:20301413
- EXT2 (exostosin glycosyltransferase 2): disease-causing germline mutation(s) (loss of function), PMID:20301413

Disease: Multiple osteochondromas
A primary bone disorder characterized by development of two or more cartilage capped bony outgrowths (osteochondromas) at the surface of the bones.
Identifier: ORPHA:321
Parent terms: is a Congenital disorder of glycosylation-related bone disorder; is a Primary bone dysplasia with disorganized development of skeletal components; is a Disorder of O-xylosylglycan synthesis; is a Genetic bone tumor; is a Rare bone tumor
